GOCC_OOPLASM
Homo sapiens, MSigDB 2026.2.Hs, GO cellular component

ooplasm

Exact source: GO:1990917

Members (7):
NLRP5, PADI6, TLE6, SCAPER, PGAM2, OOEP, KHDC3L
